GO term: mitotic chromosome centromere condensation
Species: Caenorhabditis elegans
Database: Gene Ontology annotations
Description: The cell cycle process in which centromere chromatin structure is compacted prior to and during mitosis.
Identifier: GO:1990893
Synonyms: mitotic chromosome condensation at kinetochore
Parent terms: is a mitotic chromosome condensation
Aspect: biological process
Evidence codes: IMP mutant phenotype

Genes annotated directly (3):
- npp-10 (Nuclear pore complex protein Nup98): involved in, IMP (happens during mitotic prometaphase) PMID:28122936
- npp-13 (Nuclear pore protein): involved in, IMP (happens during mitotic prometaphase) PMID:28122936
- npp-20 (Protein SEC13 homolog): involved in, IMP (happens during mitotic prometaphase) PMID:28122936
